Organism: Mus musculus
Source: miEAA, NPInter mature

microRNAs (5):
mmu-miR-199b-5p, mmu-miR-543-3p, mmu-miR-323-3p, mmu-miR-30b-5p, mmu-miR-199a-5p

microRNA set: 4933406K04Rik
